# ADD1

Organism: Homo sapiens
Source: Harmonizome dataset Pathway Commons Protein-Protein Interactions
Set type: interacting protein
Association: protein-protein associations from low-throughput or high-throughput protein-protein interaction data
Measurement: association by data aggregation

adducin 1 (alpha). Adducins are a family of cytoskeleton proteins encoded by three genes (alpha, beta, gamma). Adducin is a heterodimeric protein that consists of related subunits, which are produced from distinct genes but share a similar structure. Alpha- and beta-adducin include a protease-resistant N-terminal region and a protease-sensitive, hydrophilic C-terminal region. Alpha- and gamma-adducins are ubiquitously expressed. In contrast, beta-adducin is expressed at high levels in brain and hematopoietic tissues. Adducin binds with high affinity to Ca(2+)/calmodulin and is a substrate for protein kinases A and C. Alternative splicing results in multiple variants encoding distinct isoforms; however, not all variants have been fully described. [provided by RefSeq, Jul 2008] (NCBI Entrez Gene Database, 118)

Genes (636):
A1CF, ACADVL, ACBD5, ACLY, ACP1, ACSL3, ACSL5, ACTB, ACTG1, ACTN1, ACTN4, ACTR1A, ADAP1, ADD2, ADD3, AGPS, AGR2, AHNAK, AIMP1, AIMP2, AIP, AKR7A2, AKT1, ALDH1B1, ALYREF,
ANXA1, ANXA11, ANXA2, ANXA4, ANXA6, ANXA7, AP1B1, AP2A2, AP2B1, AP3S1, API5, APOL2, ARCN1, ARF1, ARF3, ARF4, ARF5, ARF6, ARHGAP1, ARHGAP8, ARHGEF10L, ARL1, ARPC3, ASF1A, ASPH,
ATIC, ATP1A1, ATP1B3, AUH, B3GAT3, BCLAF1, BPNT1, BUD23, BYSL, BZW1, BZW2, C19orf53, CALM1, CAMK2G, CAND1, CAPRIN1, CAPZA1, CAPZB, CASP3, CD44, CD63, CD9, CDC42, CDC42BPB, CDC5L,
CDCP1, CDH1, CDK1, CDK2, CFL1, CHCHD1, CHEK1, CHMP2A, CHMP4B, CLIC1, CLINT1, CLTA, CLTC, CNN2, CNOT9, COBLL1, COPA, COPB1, COPB2, COPG2, COPZ1, CPSF1, CPSF2, CPSF6, CPSF7,
CPT1A, CSDE1, CSE1L, CSNK2B, CST4, CSTA, CTNNA1, CTNNB1, CTNND1, CUL3, CYFIP1, CYTH1, CYTH2, CYTH3, DARS1, DAZAP1, DBR1, DDX1, DDX17, DDX18, DDX21, DDX3X, DDX3Y, DDX42, DDX5,
DDX54, DDX6, DECR1, DHX15, DHX9, DIAPH1, DIS3, DKC1, DNAJC9, DNM2, DOCK1, DOCK5, DPY30, DRG1, DSTN, DTYMK, DUS3L, DUSP23, DYNC1H1, DYNC1I2, DYNC1LI2, ECPAS, EFTUD2, EHD1, EHD4,
EHHADH, EIF2S1, EIF2S2, EIF2S3, EIF3A, EIF3F, EIF3M, EIF4B, EIF4G1, EIF4H, ELAVL1, EMG1, EML4, ENO1, EPB41, EPB41L1, EPB41L2, EPCAM, EPRS1, ERAP1, ERI1, ESYT1, ETHE1, EWSR1, EXOSC4,
EXOSC6, EZR, FANCI, FAR2, FASN, FASTKD2, FBL, FCHO2, FDFT1, FEN1, FLNA, FLNB, FLNC, FN1, FNTA, FUBP1, FUS, FXR1, G3BP1, G3BP2, G6PD, GAPDH, GAR1, GBE1, GCN1,
GEMIN5, GEMIN7, GET3, GNPAT, GPA33, GTF2B, GTF2E2, GTF2I, GUF1, H1-0, H1-4, H3-3A, H4C6, HADHA, HADHB, HDAC1, HDLBP, HEXIM1, HEXIM2, HKDC1, HLA-A, HLA-B, HLA-H, HMGB1, HMGB2,
HMGB3, HNRNPA0, HNRNPA1, HNRNPA2B1, HNRNPA3, HNRNPAB, HNRNPD, HNRNPDL, HNRNPF, HNRNPH1, HNRNPH3, HNRNPK, HNRNPL, HNRNPLL, HNRNPR, HNRNPU, HSD17B4, HSDL2, HSPA1B, HSPA8, HSPA9, HSPH1, ID2, ID3, IGF2BP1,
IGF2BP2, IGF2BP3, IK, ILF2, ILF3, IQGAP1, IQGAP2, ITGA2, ITGA3, ITGA6, ITGAV, ITGB1, ITGB4, ITGB5, IWS1, KARS1, KHDRBS1, KHSRP, KIF5A, KIF5B, KPNB1, KRAS, LAD1, LAMP1, LBR,
LDHA, LGALS3, LGALS4, LIG3, LIMS1, LLGL2, LPCAT2, LRPPRC, LRRC59, LSM1, LSM14A, LSM14B, LSM2, LSM3, LSM6, LSM7, LUC7L, LUC7L2, LYZ, MAP1LC3B, MAP4, MAPK1, MAPRE1, MARCKS, MARCKSL1,
MARS1, MCAM, MCM3, MCM5, MICU1, MIF, MMS19, MOGS, MPHOSPH10, MSH2, MSH6, MSN, MTREX, MUC13, MX1, MYH14, MYH9, MYL12A, MYL12B, MYL6, MYL6B, MYO18A, MYO1A, MYO1D, MYO1E,
NAA15, NAA38, NACA, NAP1L4, NELFB, NFATC2IP, NIPSNAP1, NIPSNAP2, NMT1, NOA1, NOB1, NOLC1, NONO, NOP9, NPLOC4, NPM1, NSDHL, NSF, NSUN2, NTPCR, NUCLEOLIN, NUDC, NUDT21, NUDT4, NXF1,
PABPN1, PARP1, PBXIP1, PCBP1, PCBP2, PDCD10, PDF, PDS5A, PDZD8, PECR, PEG10, PEG3, PES1, PFKL, PFKM, PFKP, PGAM1, PHACTR4, PHB1, PHGDH, PHLDB1, PIGS, PIP, PITPNB, PKM,
PKN2, PLA2G4A, PLCB3, PLEC, PLEK2, PLK1, PLLP, PLS1, POLD1, POLR1C, POLR2E, POLR2H, POLR3A, POLRMT, POP5, POTEE, PPP1CA, PRKACA, PRKCA, PRKCD, PRKCZ, PRKDC, PRPF19, PRPF31, PRRC2A,
PSPC1, PTBP1, PTGES2, PTPN9, PTTG1IP, PUF60, PUS7, QARS, RAB11A, RAB12, RAB14, RAB15, RAB1A, RAB5A, RAB5B, RAB5C, RAB6A, RAB7A, RAB8A, RABL6, RAC1, RAC2, RACK1, RALA, RALB,
RAN, RANBP1, RARS1, RBM12, RBM14, RBM15, RBM19, RBM27, RBM39, RBM42, RBMX, RDX, RECQL, REPS1, RFC1, RFC4, RFX1, RHEB, RHOB, RHOC, RNMT, ROCK1, RPA1, RPA2, RPA3,
RPL17, RPL22, RPL23, RPL23A, RPL24, RPL26, RPL26L1, RPL3, RPL31, RPL35, RPL36A, RPL38, RPL5, RPL8, RPN1, RPN2, RPP30, RPS10, RPS11, RPS12, RPS13, RPS14, RPS15A, RPS17, RPS18,
RPS2, RPS23, RPS24, RPS25, RPS26, RPS27, RPS28, RPS29, RPS3, RPS3A, RPS4X, RPS4Y2, RPS6, RPS7, RPS8, RRAS, RRP12, RSL1D1, RSU1, RTCB, RTRAF, S100A9, SAR1A, SAR1B, SARNP,
SART1, SCCPDH, SCP2, SDAD1, SDCBP, SEC22B, SEPTIN11, SEPTIN2, SEPTIN7, SEPTIN9, SERBP1, SERPINH1, SF3A3, SF3B1, SF3B3, SFPQ, SFXN1, SGPL1, SIN3A, SLC1A5, SLC25A1, SLC25A11, SLC25A24, SLC25A3, SLC25A5,
SLC2A1, SLC2A14, SLC2A3, SLC7A1, SLIRP, SLK, SMARCA2, SMARCA4, SMARCC1, SMU1, SNAPIN, SND1, SNRNP200, SNRPA1, SNRPB2, SNRPD1, SNRPD2, SNRPD3, SNX2, SNX5, SORBS1, SPATS2L, SPTA1, SPTAN1, SPTB,
SPTBN1, SQOR, SREK1, SRP14, SRP54, SRP68, SRP72, SRP9, SRPK1, SRRT, SRSF11, SRSF2, SRSF3, SRSF5, SRSF6, SRSF7, SSB, SSRP1, STARD10, STRAP, STX7, STXBP5, SUB1, SUPT5H, SYNCRIP,
SYNGR2, TAF15, TAGLN2, TBC1D4, TBL2, TFAM, TFPI, TFRC, THRAP3, TIA1, TK1, TLN1, TMEM109, TMEM214, TMEM33, TMOD2, TMOD3, TOMM34, TOMM70, TPD52, TPD52L2, TPM3, TRA2B, TRIM25, TRIM28,
TRMT112, TRMT6, TRMT61A, TSLIG2, TSLIG3A, TSLIG3B, TSPAN8, TTC39B, TUBB, U2AF1, U2AF2, UBAP2L, UBC, UBE2N, UBQLN2, UCK2, USP10, USP39, USP7, VCP, VPS4B, VPS51, VSNL1, VTA1, WASF2,
WASHC4, XPO1, XPO7, XRCC5, XRCC6, XRN2, YTHDF2, ZC3H15, ZC3H4, ZNF787, ZRANB2

Link: http://www.ncbi.nlm.nih.gov/gene/118
